# Paraganglioma

Organism: Homo sapiens
Source: Comparative Toxicogenomics Database

Marker or mechanism genes (4):
- SDHD (succinate dehydrogenase complex subunit D): PMID 21318381
- BAP1 (BRCA1 associated deubiquitinase 1): PMID 25231345
- SDHB (succinate dehydrogenase complex iron sulfur subunit B): PMID 19927285, 30013182
- SSTR2 (somatostatin receptor 2): PMID 29163802

Identifier: MESH:D010235
